Organism: Danio rerio
Source: Alliance of Genome Resources disease annotations
Evidence codes: IEA electronic annotation

Associated genes (2):
- igf1 (insulin like growth factor 1): marker via orthology, IEA based on IGF1 (Hsa)
- znhit3 (zinc finger, HIT-type containing 3): implicated via orthology, IEA based on HIT1 (Sce), ZNHIT3 (Hsa)

Disease: PEHO syndrome
A brain disease that is characterized by extreme cerebellar atrophy due to almost total granule neuron loss.
Identifier: DOID:0080539
Synonyms: infantile cerebellooptic atrophy; PEHO; progressive encephalopathy with edema, hypsarrhythmia, and optic atrophy
Parent terms: is a West syndrome; is a neurodegenerative disease; is a brain edema; is a optic atrophy
